Organism: Mus musculus
Source: Alliance of Genome Resources disease annotations
Evidence codes: IEA electronic annotation

Associated genes (1):
- Naa20 (N(alpha)-acetyltransferase 20, NatB catalytic subunit): implicated via orthology, IEA based on NAA20 (Hsa)

Disease: autosomal recessive intellectual developmental disorder 73
An autosomal recessive intellectual developmental disorder that is characterized by global developmental delay with hypotonia and mildly delayed walking, impaired intellectual development with poor or absent speech, and mildly dysmorphic features and that has material basis in homozygous mutation in the NAA20 gene on chromosome 20p11.
Identifier: DOID:0081233
Synonyms: MRT73
Parent terms: is a autosomal recessive intellectual developmental disorder; is a Muscle Hypotonia
